Set: TG(20:3(5Z,8Z,11Z)/14:0/20:4(8Z,11Z,14Z,17Z))
Species: Homo sapiens
Database: Harmonizome dataset HMDB Metabolites of Enzymes
Link: http://www.hmdb.ca/metabolites/HMDB50882
Set type: metabolite
Association: protein-metabolite associations by manual literature curation
Measurement: association by literature curation

Genes (34):
APOA1, APOA4, APOA5, APOB, APOC3, APOE, CD36, CEL, CES1, CETP, CPT1A, CPT1B, CPT2, DGAT1, DGAT2, LIPA, LIPC, LIPE, LIPF, LIPG, LPL, MGLL, MOGAT1, MOGAT2, MOGAT3,
MTTP, P4HB, PLB1, PNLIP, PNLIPRP1, PNLIPRP2, PNPLA3, PNPLA4, SLC27A1
